Organism: Danio rerio
Source: Gene Ontology annotations
Aspect: cellular component
Evidence codes: IBA biological aspect of ancestor

Genes annotated directly (1):
- noc4l (nucleolar complex associated 4 homolog): part of, IBA

GO term: Noc4p-Nop14p complex
A heterodimer associated with precursors of the eukaryotic small ribosomal subunit, including the 90S preribosome; involved in small subunit biogenesis.
Identifier: GO:0030692
Synonyms: Nop7 complex; Nop7 subcomplex
Parent terms: is a Noc complex; part of 90S preribosome; part of preribosome, small subunit precursor
